GO term: malate dehydrogenase activity
Species: Gallus gallus
Database: Gene Ontology annotations
Description: Catalysis of the reversible conversion of pyruvate or oxaloacetate to malate.
Identifier: GO:0016615
Parent terms: is a oxidoreductase activity, acting on CH-OH group of donors
Child terms with annotated genes: malic enzyme activity (3); L-malate dehydrogenase (NAD+) activity (3)
Aspect: molecular function
Evidence codes: IEA electronic annotation

Genes annotated directly (3):
- MDH1 (malate dehydrogenase 1): enables, IEA
- MDH1B (malate dehydrogenase 1B): enables, IEA
- MDH2 (malate dehydrogenase 2): enables, IEA

Further genes annotated to more specific terms (3):
- ME1 (malic enzyme 1)
- ME3 (malic enzyme 3)
- LOC121108229 (NAD-dependent malic enzyme, mitochondrial-like)
